GO term: Arp2/3 protein complex
Species: Arabidopsis thaliana
Database: Gene Ontology annotations
Description: A stable protein complex that contains two actin-related proteins, Arp2 and Arp3, and five novel proteins (ARPC1-5), and functions in the nucleation of branched actin filaments.
Identifier: GO:0005885
Parent terms: is a protein-containing complex; part of actin cytoskeleton
Aspect: cellular component
Evidence codes: IBA biological aspect of ancestor; IEA electronic annotation; IMP mutant phenotype; IPI physical interaction; TAS traceable author statement

Genes annotated directly (10):
- ARPC3 (actin-related protein C3): part of, TAS PMID:15653407; IEA; IBA
- DIS1 (Actin-like ATPase superfamily protein): part of, TAS PMID:12906796; IBA
- ARPC1A (actin-related protein C1A): part of, TAS PMID:15653407; IEA; IBA
- ARPC4 (binding protein): part of, TAS PMID:15653407; IPI with DIS1 PMID:19801398; IEA; IBA
- AT5G65274 (ARP2/3 complex 16 kDa subunit (p16-Arc)): part of, IEA; IBA
- CRK: part of, TAS PMID:12783786; TAS PMID:15653407; IEA; IBA
- ARPC1B (actin-related protein C1B): part of, TAS PMID:15653407; IEA; IBA
- arpc2b (actin-related protein C2B): part of, TAS PMID:15653407; IEA; IBA
- DIS2 (Arp2/3 complex, 34 kD subunit p34-Arc): part of, IMP PMID:15086808; TAS PMID:15653407; IEA; IBA
- ARP2 (actin related protein 2): part of, TAS PMID:12837952; IBA
